Compound: P-552
Species: Homo sapiens
Database: DGIdb

Targets (8):
- ASIC2 (acid sensing ion channel subunit 2): TdgClinicalTrial
- SCNN1D (sodium channel epithelial 1 subunit delta): TdgClinicalTrial
- SCNN1G (sodium channel epithelial 1 subunit gamma): TdgClinicalTrial
- ASIC3 (acid sensing ion channel subunit 3): TdgClinicalTrial
- SCNN1A (sodium channel epithelial 1 subunit alpha): TdgClinicalTrial
- ASIC4 (acid sensing ion channel subunit family member 4): TdgClinicalTrial
- ASIC1 (acid sensing ion channel subunit 1): TdgClinicalTrial
- SCNN1B (sodium channel epithelial 1 subunit beta): TdgClinicalTrial
